Neurospora crassa OR74A: curated Gene Ontology annotations (part 2 of 2)
Source: UniProt-GOA
Evidence codes: EXP inferred from experiment; IC inferred by curator; IDA direct assay; IMP mutant phenotype; IPI physical interaction; ISS sequence or structural similarity; NAS non-traceable author statement; TAS traceable author statement

protein heterodimerization activity (molecular function, GO:0046982)
- rcd-1-1 (Gasdermin-like protein rcd-1-1): enables, IPI with UniProtKB:P0DW10 PMID:32703806

protein homodimerization activity (molecular function, GO:0042803)
- frq: enables, EXP PMID:38526948

protein serine kinase activity (molecular function, GO:0106310)
- cka (Casein kinase II subunit alpha): enables, ISS
- apg-1 (Serine/threonine-protein kinase apg-1): enables, ISS
- hog-1 (Mitogen-activated protein kinase hog-1): enables, ISS

protein-cysteine S-palmitoyltransferase activity (molecular function, GO:0019706)
- ptr-2 (Palmitoyltransferase erf2): enables, ISS

protein-lysine-acetyltransferase activity (molecular function, GO:0061733)
- hat-1 (Histone acetyltransferase type B catalytic subunit): enables, ISS
- esa-1: enables, ISS

proton-transporting ATPase activity, rotational mechanism (molecular function, GO:0046961)
- vma-8: contributes to, IDA PMID:10340846

quinate 3-dehydrogenase (NAD+) activity (molecular function, GO:0030266)
- qa-3 (Quinate dehydrogenase): enables, EXP PMID:151647

quinol-cytochrome-c reductase activity (molecular function, GO:0008121)
- fes-1 (Cytochrome b-c1 complex subunit Rieske, mitochondrial): enables, EXP PMID:3015618; enables, EXP PMID:1847681; enables, EXP PMID:19239619
- cyt-1 (Cytochrome c1, heme protein, mitochondrial): enables, EXP PMID:1847681; enables, EXP PMID:3015618
- cob (Cytochrome b): enables, EXP PMID:1847681; enables, EXP PMID:3015618

racemase and epimerase activity, acting on carbohydrates and derivatives (molecular function, GO:0016857)
- pgi-1: enables, ISS

ribonucleoside-diphosphate reductase activity, thioredoxin disulfide as acceptor (molecular function, GO:0004748)
- rnr-1: enables, ISS

saccharopine dehydrogenase (NAD+, L-lysine-forming) activity (molecular function, GO:0004754)
- lys-4 (Saccharopine dehydrogenase [NAD(+), L-lysine-forming]): enables, ISS

signal peptidase activity (molecular function, GO:0009003)
- pep: enables, EXP PMID:8106471; enables, EXP PMID:2967109; enables, ISS
- sec11 (Signal peptidase complex catalytic subunit sec11): enables, ISS

single-stranded DNA binding (molecular function, GO:0003697)
- prd-6: enables, ISS

sterol 3-beta-glucosyltransferase activity (molecular function, GO:0016906)
- apg-12 (Sterol 3-beta-glucosyltransferase): enables, ISS

superoxide dismutase activity (molecular function, GO:0004784)
- sod-1 (Superoxide dismutase [Cu-Zn]): enables, ISS
- sod-2 (Superoxide dismutase [Mn], mitochondrial): enables, ISS

tRNA guanylyltransferase activity (molecular function, GO:0008193)
- rgt-1: enables, ISS

thiol oxidase activity (molecular function, GO:0016972)
- ero-1: enables, ISS

translation release factor activity (molecular function, GO:0003747)
- NCU00410: enables, IDA PMID:31410471

ubiquinone binding (molecular function, GO:0048039)
- B18P24.060: enables, ISS

ubiquitin protein ligase activity (molecular function, GO:0061630)
- rkr-1: enables, ISS
- uvs-2 (Postreplication repair E3 ubiquitin-protein ligase rad18): enables, ISS
- mus-41: enables, ISS
- ppi-2 (Peptidyl-prolyl cis-trans isomerase-like 2): enables, ISS

wide pore channel activity (molecular function, GO:0022829)
- rcd-1-1: enables, IDA (part of programmed cell death) PMID:32703806

zinc ion binding (molecular function, GO:0008270)
- cym-1: enables, ISS
- ara-1: enables, ISS

2-(3-amino-3-carboxypropyl)histidine synthase complex (cellular component, GO:0120513)
- dph-1: part of, ISS
- dph-2: part of, ISS

Golgi membrane (cellular component, GO:0000139)
- apg-7 (Autophagy-related protein 9): located in, ISS
- yop-1 (Protein yop-1): located in, ISS
- ypt-1 (GTP-binding protein ypt1): located in, ISS

Ndc80 complex (cellular component, GO:0031262)
- kpr-1: part of, ISS
- kpr-3: part of, ISS
- kpr-4 (Probable kinetochore protein spc25): part of, ISS
- kpr-2: part of, ISS

Set1C/COMPASS complex (cellular component, GO:0048188)
- set-1: part of, ISS

Woronin body (cellular component, GO:0140266)
- wsc (Woronin sorting complex protein): located in, IDA PMID:18227279
- hex-1 (Woronin body major protein): located in, IDA PMID:10783241

ascospore wall (cellular component, GO:0005619)
- cat-1: located in, IDA PMID:11728803

cell septum (cellular component, GO:0030428)
- wsc: located in, EXP PMID:18227279
- hex-1: located in, EXP PMID:10783241; located in, EXP PMID:11273682
- NCU06544 (Protein kinase C-like): part of, IDA PMID:21070858

chromosome (cellular component, GO:0005694)
- ctc-1 (FACT complex subunit ctc-1): located in, ISS
- spt-6 (Transcription elongation factor spt-6): located in, ISS
- mus-23 (Double-strand break repair protein mus-23): located in, ISS
- esa-1: located in, ISS
- mus-41: located in, ISS

cis-Golgi network membrane (cellular component, GO:0033106)
- svf-1: located in, ISS

cytoplasm (cellular component, GO:0005737)
- rpl-15 (Large ribosomal subunit protein eL15): located in, EXP PMID:34815343
- sod-1: located in, ISS
- svf-1: located in, ISS
- mrt4 (Ribosome assembly factor mrt4): located in, ISS
- prd-6: located in, ISS
- rpl-12 (Large ribosomal subunit protein uL11): located in, ISS
- egt-1: located in, ISS
- dus-3: located in, ISS
- cot-3: located in, ISS
- spe-1: located in, ISS
- sfh-5 (Phosphatidylinositol transfer protein sfh-5): located in, ISS
- crp-79 (Ubiquitin-ribosomal protein eL40 fusion protein): located in, ISS
- rpl-38 (Large ribosomal subunit protein eL38): located in, EXP PMID:34815343
- dph-1: located in, ISS
- gtr-1: located in, ISS
- crp-46 (Large ribosomal subunit protein uL13): located in, ISS
- crp-6 (Small ribosomal subunit protein eS27): located in, EXP PMID:34815343
- rps-29 (Small ribosomal subunit protein uS14): located in, EXP PMID:34815343
- ara-1: located in, ISS
- bcp-1 (Protein bcp-1): located in, ISS
- ant-1 (Protein arginine N-methyltransferase 2): located in, ISS
- rmt-1 (Multifunctional methyltransferase subunit trm112): located in, ISS
- rpl-3 (Large ribosomal subunit protein uL3): located in, EXP PMID:34815343
- rcd-1-1: located in, EXP PMID:32703806
- crp-63 (Large ribosomal subunit protein eL32): located in, EXP PMID:34815343
- fac-1 (F-actin-capping protein subunit alpha): located in, ISS
- p0 (Large ribosomal subunit protein uL10): located in, ISS
- rps-0 (Small ribosomal subunit protein uS11): located in, EXP PMID:34815343
- rpl-30 (Large ribosomal subunit protein eL30): located in, EXP PMID:34815343
- B2O8.190 (Probable small nuclear ribonucleoprotein F): located in, ISS
- rps1 (Small ribosomal subunit protein eS1): located in, EXP PMID:34815343
- rps-25 (Small ribosomal subunit protein eS25): located in, EXP PMID:34815343
- crp-15 (Small ribosomal subunit protein eS7): located in, EXP PMID:34815343
- rps-28 (Small ribosomal subunit protein eS28): located in, EXP PMID:34815343
- rps-14 (Small ribosomal subunit protein uS11): located in, ISS
- pgk-1: located in, ISS
- rpl-28 (Large ribosomal subunit protein uL15): located in, EXP PMID:34815343
- rpl-11 (Large ribosomal subunit protein uL5): located in, EXP PMID:34815343
- gnn: located in, ISS
- ve-1 (Developmental and secondary metabolism regulator ve-1): located in, ISS
- tif-51 (Eukaryotic translation initiation factor 5A): located in, ISS
- crp-28 (Small ribosomal subunit protein uS12): located in, EXP PMID:34815343
- ubi::crp-6 (Ubiquitin-ribosomal protein eS31 fusion protein): located in, EXP PMID:34815343
- cpc-2 (Small ribosomal subunit protein RACK1): located in, EXP PMID:34815343
- rpl-17 (Large ribosomal subunit protein uL22): located in, EXP PMID:34815343
- crp-27 (Small ribosomal subunit protein uS8): located in, EXP PMID:34815343
- treB: located in, ISS
- rps-16 (Small ribosomal subunit protein uS9): located in, EXP PMID:34815343
- apg-12: located in, ISS
- crp-74 (Large ribosomal subunit protein uL1): located in, ISS
- rpl-7 (Large ribosomal subunit protein uL30): located in, EXP PMID:34815343
- B2J23.070: located in, ISS
- rpl-24 (Large ribosomal subunit protein eL24): located in, EXP PMID:34815343
- rps-17 (Small ribosomal subunit protein eS17): located in, EXP PMID:34815343
- apg-1: located in, ISS
- rps-26 (Small ribosomal subunit protein eS26): located in, EXP PMID:34815343
- rps-5 (Small ribosomal subunit protein uS7): located in, EXP PMID:34815343
- rpl-5 (Large ribosomal subunit protein uL18): located in, EXP PMID:34815343
- iml2 (Inclusion body clearance protein iml2): located in, ISS
- crp-7 (Small ribosomal subunit protein eS21): located in, EXP PMID:34815343
- egt-2: located in, ISS
- ypt-1: located in, ISS
- cys-9 (Thioredoxin reductase): located in, ISS
- dph-2: located in, ISS
- cpr-1 (Cysteine protease 1): located in, ISS
- NCU06061 (FAD/NAD(P)-binding domain-containing protein): part of, IDA PMID:22470547

cytoplasmic vesicle membrane (cellular component, GO:0030659)
- apg-7: located in, ISS

cytosol (cellular component, GO:0005829)
- ric8 (RIC8): part of, IDA PMID:21750256

endoplasmic reticulum lumen (cellular component, GO:0005788)
- grp78: located in, ISS

endoplasmic reticulum membrane (cellular component, GO:0005789)
- alg-11: located in, ISS
- svf-1: located in, ISS
- ero-1: located in, ISS
- sfh-5: located in, ISS
- alg-10: located in, ISS
- apg-7: located in, ISS
- chol-1: located in, EXP PMID:6016609
- gsl-3: located in, ISS
- ptr-2: located in, ISS
- sec11: located in, ISS
- alg-2: located in, ISS
- yop-1: located in, ISS
- alg-8: located in, ISS; is active in, ISS
- apg-2 (Autophagy-related protein 2): located in, ISS
- chol-2: located in, EXP PMID:6016609
- ypt-1: located in, ISS
- alg-3: located in, ISS

extracellular region (cellular component, GO:0005576)
- gh61-4: located in, IDA PMID:22004347; located in, IDA PMID:22578542
- gh5-1: located in, EXP PMID:20826217
- faeD-3.544: located in, ISS
- Cip2 (4-O-methyl-glucuronoyl methylesterase): located in, ISS
- gh61-10 (AA9 family lytic polysaccharide monooxygenase J): located in, EXP PMID:23102010
- NC2 (Class II hydrophobin NC2): located in, ISS
- fae-1: located in, ISS PMID:11082184
- eas (Class I hydrophobin eas): located in, EXP PMID:18674544; located in, EXP PMID:22308366; located in, EXP PMID:16537446
- lacc: located in, ISS
- NCU00937: located in, ISS
- gh61-3 (AA9 family lytic polysaccharide monooxygenase C): located in, EXP PMID:36271009; located in, EXP PMID:23102010
- ccg-4: located in, IDA PMID:12139624
- gh61-6 (AA9 family lytic polysaccharide monooxygenase F): located in, EXP PMID:23102010
- NCU07948: located in, EXP PMID:6260480; located in, EXP PMID:6237174

glycogen granule (cellular component, GO:0042587)
- gsy-1: located in, ISS

glyoxysome (cellular component, GO:0009514)
- acu-3: located in, EXP PMID:4390938

matrix side of mitochondrial inner membrane (cellular component, GO:0099617)
- qcr7: located in, ISS

membrane (cellular component, GO:0016020)
- nop-1: located in, NAS PMID:10393943

microtubule cytoskeleton (cellular component, GO:0015630)
- kin: located in, IDA PMID:15147841

mitochondrial inner membrane (cellular component, GO:0005743)
- fes-1: located in, EXP PMID:226365
- qcr6 (Cytochrome b-c1 complex subunit 6, mitochondrial): located in, EXP PMID:226365
- pep: located in, EXP PMID:226365
- B18P24.060: located in, ISS
- cox-6 (Cytochrome c oxidase subunit 6, mitochondrial): located in, EXP PMID:31316820
- NCU04114 (Cytochrome c oxidase subunit 7, mitochondrial): located in, EXP PMID:31316820
- cyt-1: located in, EXP PMID:226365
- cox-2: located in, EXP PMID:31316820
- mcu: is active in, IDA PMID:29954988
- cox-15 (Cytochrome c oxidase subunit 8, mitochondrial): located in, EXP PMID:31316820
- qcr9 (Cytochrome b-c1 complex subunit 9, mitochondrial): located in, ISS
- aac: located in, ISS
- cox-1: located in, EXP PMID:31316820
- eat-5 (Cytochrome c oxidase subunit 13, mitochondrial): located in, EXP PMID:31316820
- cob: located in, EXP PMID:226365
- ucr-1 (Cytochrome b-c1 complex subunit 2, mitochondrial): located in, EXP PMID:226365
- cya-4 (Cytochrome c oxidase subunit 5, mitochondrial): located in, ISS
- cox-13 (Cytochrome c oxidase subunit 12, mitochondrial): located in, EXP PMID:31316820
- cox-4 (Cytochrome c oxidase subunit 4, mitochondrial): located in, EXP PMID:31316820
- NCU16844 (Cytochrome b-c1 complex subunit 10, mitochondrial): located in, ISS
- tim22 (Mitochondrial import inner membrane translocase subunit tim22): located in, ISS
- qcr8 (Cytochrome b-c1 complex subunit 8): located in, EXP PMID:226365
- qcr7: located in, EXP PMID:226365
- mrs2: located in, ISS
- cox-9 (Cytochrome c oxidase assembly protein cox16, mitochondrial): located in, ISS
- mic-33 (Putative mitochondrial 2-oxoglutarate/malate carrier protein): located in, ISS
- cox-3: located in, EXP PMID:31316820
- fes-4 (Iron-sulfur clusters transporter atm1, mitochondrial): located in, ISS
- cox-17 (Cytochrome c oxidase subunit 9, mitochondrial): located in, EXP PMID:31316820

mitochondrial intermembrane space (cellular component, GO:0005758)
- cym-1: located in, ISS
- ccp-1: located in, ISS

mitochondrial matrix (cellular component, GO:0005759)
- alv-1: located in, ISS
- pep: located in, EXP PMID:2967109
- cym-1: located in, ISS
- caf-17 (Iron-sulfur cluster assembly factor IBA57 homolog, mitochondrial): located in, ISS
- arg-2: located in, EXP PMID:6456400; located in, EXP PMID:4358616; located in, EXP PMID:6243618
- cyt-19: located in, ISS
- arg-3: located in, EXP PMID:4358616; located in, EXP PMID:6243618; located in, EXP PMID:6456400
- mpp (Mitochondrial-processing peptidase subunit alpha): located in, EXP PMID:2967109
- ccp-1: located in, ISS
- acu-17 (Succinate dehydrogenase assembly factor 3, mitochondrial): located in, ISS
- sod-2: located in, ISS

mitochondrial outer membrane (cellular component, GO:0005741)
- cbr1: located in, ISS
- gem-1 (Mitochondrial Rho GTPase 1): located in, ISS
- cys-12: located in, EXP PMID:16294304

mitochondrion (cellular component, GO:0005739)
- img2 (Large ribosomal subunit protein mL49): located in, EXP PMID:33056988
- fyv4 (Small ribosomal subunit protein mS41): located in, EXP PMID:33056988
- cox24 (Small ribosomal subunit protein bS22, mitochondrial): located in, EXP PMID:33056988
- mrpl16 (Large ribosomal subunit protein uL16m): located in, EXP PMID:33056988
- mrpl36 (Large ribosomal subunit protein bL31m): located in, EXP PMID:33056988
- mrpl9 (Large ribosomal subunit protein uL3m): located in, EXP PMID:33056988; located in, EXP PMID:16451194
- mrp2 (Small ribosomal subunit protein uS14m): located in, EXP PMID:33056988
- mrpl25 (Large ribosomal subunit protein mL59): located in, EXP PMID:16451194; located in, EXP PMID:33056988
- mrpl28 (Large ribosomal subunit protein mL40): located in, EXP PMID:33056988
- mrp17 (Small ribosomal subunit protein bS6m): located in, EXP PMID:33056988
- mrpl40 (Large ribosomal subunit protein uL24m): located in, EXP PMID:33056988; located in, EXP PMID:16451194
- cyt-21 (Small ribosomal subunit protein bS16m): located in, EXP PMID:33056988
- mrpl20 (Large ribosomal subunit protein mL58): located in, EXP PMID:33056988; located in, EXP PMID:16451194
- mrps5 (Small ribosomal subunit protein uS5m): located in, EXP PMID:33056988
- rsm28 (Small ribosomal subunit protein mS46): located in, EXP PMID:33056988
- mrpl11 (Large ribosomal subunit protein uL10m): located in, EXP PMID:33056988
- mrpl33 (Large ribosomal subunit protein uL30m): located in, EXP PMID:33056988; located in, EXP PMID:16451194
- mrpl39 (Large ribosomal subunit protein bL33m): located in, EXP PMID:33056988
- mrpl37 (Large ribosomal subunit protein mL54): located in, EXP PMID:33056988; located in, EXP PMID:16451194
- mrpl50 (Large ribosomal subunit protein bL9m): located in, EXP PMID:33056988
- mrpl1 (Large ribosomal subunit protein uL1m): located in, EXP PMID:16451194; located in, EXP PMID:33056988
- sws2 (Small ribosomal subunit protein uS13m): located in, EXP PMID:33056988
- gtr-1: located in, ISS
- ehd3: located in, EXP PMID:33056988
- mrps8 (Small ribosomal subunit protein uS8m): located in, EXP PMID:33056988
- mrpl31 (Large ribosomal subunit protein mL60): located in, EXP PMID:16451194; located in, EXP PMID:33056988
- mhr1 (Large ribosomal subunit protein mL67): located in, EXP PMID:33056988; located in, EXP PMID:16451194
- rml2 (Large ribosomal subunit protein uL2m): located in, EXP PMID:33056988
- rsm24 (Small ribosomal subunit protein mS35): located in, EXP PMID:33056988
- rsm19 (Small ribosomal subunit protein uS19m): located in, EXP PMID:33056988
- mrpl51 (Large ribosomal subunit protein mL43): located in, EXP PMID:33056988; located in, EXP PMID:16451194
- mrpl44 (Large ribosomal subunit protein mL53): located in, EXP PMID:33056988
- mrpl27 (Large ribosomal subunit protein mL41): located in, EXP PMID:33056988
- mrp-10 (Small ribosomal subunit protein uS10m): located in, EXP PMID:33056988
- mrps18 (Small ribosomal subunit protein uS11m): located in, EXP PMID:33056988
- mrps12 (Small ribosomal subunit protein uS12m): located in, EXP PMID:33056988
- cys-17: located in, EXP PMID:21145408
- mrpl3 (Large ribosomal subunit protein mL44): located in, EXP PMID:33056988; located in, EXP PMID:16451194
- mrps35 (Small ribosomal subunit protein mS45): located in, EXP PMID:33056988
- mrpl32 (Large ribosomal subunit protein bL32m): located in, EXP PMID:33056988
- var1 (Small ribosomal subunit protein uS3m): located in, EXP PMID:33056988
- pgk-1: located in, ISS
- mrpl7 (Large ribosomal subunit protein uL5m): located in, EXP PMID:16451194; located in, EXP PMID:33056988
- rsm18 (Small ribosomal subunit protein bS18m): located in, EXP PMID:33056988
- mrpl23 (Large ribosomal subunit protein uL13m): located in, EXP PMID:33056988; located in, EXP PMID:16451194
- mrpl8 (Large ribosomal subunit protein bL17m): located in, EXP PMID:33056988; located in, EXP PMID:16451194
- rsm25 (Small ribosomal subunit protein mS23): located in, EXP PMID:33056988
- mrps17 (Small ribosomal subunit protein uS17m): located in, EXP PMID:33056988
- mrpl35 (Large ribosomal subunit protein mL38): located in, EXP PMID:33056988; located in, EXP PMID:16451194
- mrpl13 (Large ribosomal subunit protein mL50): located in, EXP PMID:16451194; located in, EXP PMID:33056988
- mrpl34 (Large ribosomal subunit protein bL34m): located in, EXP PMID:33056988
- mrpl6 (Large ribosomal subunit protein uL6m): located in, EXP PMID:33056988
- mrp13 (Small ribosomal subunit protein mS27): located in, EXP PMID:33056988
- rsm7 (Small ribosomal subunit protein uS7m): located in, EXP PMID:33056988
- mrpl38 (Large ribosomal subunit protein uL14m): located in, EXP PMID:33056988
- mrpl10 (Large ribosomal subunit protein uL15m): located in, EXP PMID:16451194; located in, EXP PMID:33056988
- inh1 (F(1)-ATPase inhibitor IF(1), mitochondrial): located in, EXP PMID:33056988
- mrpl12 (Large ribosomal subunit protein bL12m): located in, EXP PMID:33056988
- pet123 (Small ribosomal subunit protein mS26): located in, EXP PMID:33056988
- mrp7 (Large ribosomal subunit protein bL27m): located in, EXP PMID:16451194; located in, EXP PMID:33056988
- rsm27 (Small ribosomal subunit protein mS33): located in, EXP PMID:33056988
- mrpl17 (Large ribosomal subunit protein mL46): located in, EXP PMID:33056988; located in, EXP PMID:16451194
- img1 (Large ribosomal subunit protein bL19m): located in, EXP PMID:16451194; located in, EXP PMID:33056988
- mrpl15 (Large ribosomal subunit protein mL57): located in, EXP PMID:33056988; located in, EXP PMID:16451194
- mrp51 (Small ribosomal subunit protein bS1m): located in, EXP PMID:33056988
- rsm26 (Small ribosomal subunit protein mS42): located in, EXP PMID:33056988
- rtc6 (Large ribosomal subunit protein bL36m): located in, EXP PMID:33056988
- NAM9 (Small ribosomal subunit protein uS4m): located in, EXP PMID:33056988
- mrpl24 (Large ribosomal subunit protein bL28m): located in, EXP PMID:16451194; located in, EXP PMID:33056988
- mrp21 (Small ribosomal subunit protein bS21m): located in, EXP PMID:33056988
- mrps28 (Small ribosomal subunit protein uS15m): located in, EXP PMID:33056988
- rsm23 (Small ribosomal subunit protein mS29): located in, EXP PMID:33056988
- mrp4 (Small ribosomal subunit protein uS2m): located in, EXP PMID:33056988
- mrp10 (Small ribosomal subunit protein mS37): located in, EXP PMID:33056988
- mrpl22 (Large ribosomal subunit protein uL22m): located in, EXP PMID:33056988; located in, EXP PMID:16451194
- mrp-9 (Small ribosomal subunit protein uS9m): located in, EXP PMID:33056988
- yml6 (Large ribosomal subunit protein uL4m): located in, EXP PMID:16451194; located in, EXP PMID:33056988
- mrp20 (Large ribosomal subunit protein uL23m): located in, EXP PMID:33056988; located in, EXP PMID:16451194
- mrp49 (Large ribosomal subunit protein mL61): located in, EXP PMID:33056988; located in, EXP PMID:16451194
- mrpl19 (Large ribosomal subunit protein uL11m): located in, EXP PMID:33056988; located in, EXP PMID:16451194
- mrpl4 (Large ribosomal subunit protein uL29m): located in, EXP PMID:16451194; located in, EXP PMID:33056988
- mrpl49 (Large ribosomal subunit protein bL21m): located in, EXP PMID:16451194; located in, EXP PMID:33056988

molybdopterin synthase complex (cellular component, GO:1990140)
- nit-8: part of, ISS

nucleus (cellular component, GO:0005634)
- svf-1: located in, ISS
- chl1: located in, ISS
- ctc-1: located in, ISS
- egt-1: located in, ISS
- dus-3: located in, ISS
- spt-6: located in, ISS
- ara-1: located in, ISS
- bcp-1: located in, ISS
- ant-1: located in, ISS
- rmt-1: located in, ISS
- rkr-1: located in, ISS
- mus-23: located in, ISS
- kpr-3: located in, ISS
- mph1: located in, ISS
- frq: is active in, IDA PMID:38526948
- B2O8.190: located in, ISS
- uvs-2: located in, ISS
- ve-1: located in, ISS
- qa-1f (Transcription factor qa-1f): located in, EXP PMID:2951591
- Asm-1 (Cell pattern formation-associated protein asm-1): located in, EXP PMID:8913744
- fkr-4: located in, ISS
- rai1: located in, ISS
- rrm-9 (Pre-rRNA-processing protein ipi1): located in, ISS
- B2J23.070: located in, ISS
- hH3v (Histone H3-like centromeric protein hH3v): located in, ISS
- esa-1: located in, ISS
- mus-41: located in, ISS
- iml2: located in, ISS
- egt-2: located in, ISS
- ppi-2: located in, ISS
- mus-53: located in, ISS
- cpr-1: located in, ISS

peroxisomal importomer complex (cellular component, GO:1990429)
- PEX33: part of, IDA PMID:20728240
- PEX13: part of, IDA PMID:17461798
- PEX14: part of, IDA PMID:20728240; part of, IDA PMID:17461798

peroxisomal membrane (cellular component, GO:0005778)
- pex-6: located in, ISS
- PEX33: located in, IDA PMID:20728240
- wsc: located in, EXP PMID:18227279
- PEX13: located in, IDA PMID:17461798
- PEX14: located in, IDA PMID:20728240; located in, IDA PMID:17461798

phagophore assembly site (cellular component, GO:0000407)
- cpr-1: located in, ISS

phagophore assembly site membrane (cellular component, GO:0034045)
- apg-7: located in, ISS
- apg-12: located in, ISS
- apg-1: located in, ISS
- apg-2: located in, ISS
- ypt-1: located in, ISS

plasma membrane (cellular component, GO:0005886)
- fex-1 (Fluoride export protein 1): located in, ISS
- cot-1 (Serine/threonine-protein kinase cot-1): part of, IDA PMID:10955908; part of, IMP PMID:10955908
- rcd-1-1: is active in, IDA (part of programmed cell death) PMID:32703806

proteasome core complex, alpha-subunit complex (cellular component, GO:0019773)
- pca-2 (Probable proteasome subunit alpha type-2): part of, ISS

proteasome core complex, beta-subunit complex (cellular component, GO:0019774)
- pcb-4 (Probable proteasome subunit beta type-4): part of, ISS

respiratory chain complex II (succinate dehydrogenase) (cellular component, GO:0045273)
- B18P24.060: part of, ISS

respiratory chain complex III (cellular component, GO:0045275)
- qcr7: part of, IDA PMID:226365

spore wall (cellular component, GO:0031160)
- eas: located in, EXP PMID:22308366; located in, EXP PMID:16537446; located in, EXP PMID:18674544

vacuolar membrane (cellular component, GO:0005774)
- epp-1: located in, ISS
- vph-1 (V-type proton ATPase subunit a): located in, ISS
- apg-6 (Autophagy-related protein 8): located in, ISS
- mot-1: located in, IMP PMID:36240974
- vma-6 (V-type proton ATPase subunit d): located in, ISS
- vma-10 (V-type proton ATPase subunit G): located in, ISS
- vma-7 (V-type proton ATPase subunit F): located in, ISS
- vma-2 (V-type proton ATPase subunit B): located in, ISS
- vma-11 (V-type proton ATPase subunit c'): located in, ISS
- vma-4 (V-type proton ATPase subunit E): located in, ISS
- vma-8: located in, ISS
- 9G6.250 (Vacuolar membrane protease): located in, ISS
- vma-1 (V-type proton ATPase catalytic subunit A): located in, ISS
- vma-3 (V-type proton ATPase subunit c): located in, ISS

vacuolar proton-transporting V-type ATPase complex (cellular component, GO:0016471)
- vma-8: part of, IDA PMID:10340846

vacuolar proton-transporting V-type ATPase, V1 domain (cellular component, GO:0000221)
- vma-10: part of, ISS
- vma-7: part of, ISS
- vma-2: part of, ISS
- vma-4: part of, ISS
- vma-8: part of, ISS
- vma-1: part of, ISS

vacuole (cellular component, GO:0005773)
- gnn: located in, ISS
